regulation of (1->6)-beta-D-glucan biosynthetic process
Saccharomyces cerevisiae S288C, Gene Ontology annotations

Any process that modulates the frequency, rate or extent of the chemical reactions and pathways resulting in the formation of (1->6)-beta-D-glucans.

Identifier: GO:0060917
Synonyms: regulation of 1,6-beta-glucan biosynthetic process
Parent terms: is a regulation of beta-glucan biosynthetic process
Regulates: regulates (1->6)-beta-D-glucan biosynthetic process
Aspect: biological process
Evidence codes: IEA electronic annotation; IGI genetic interaction

Genes annotated directly (2):
- PSK1 (serine/threonine protein kinase PSK1): involved in, IGI with PSK2 PMID:17531808; IEA
- PSK2 (serine/threonine protein kinase PSK2): involved in, IGI with PSK1 PMID:17531808; IEA
